Organism: Homo sapiens
Source: Harmonizome dataset HMDB Metabolites of Enzymes
Set type: metabolite
Association: protein-metabolite associations by manual literature curation
Measurement: association by literature curation

Genes (120):
AGK AKAP13 ARAF ARHGAP29 ARHGAP45 ARHGEF2 ARHGEF28 AWAT1 AWAT2 BRAF CDC42BPA CDC42BPB CDC42BPG CDIPT CDS1 CDS2 CEL CHN1 CHN2 CHPT1 CIT DAGLA DAGLB DEF8 DGAT1
DGAT2 DGAT2L6 DGKA DGKB DGKD DGKE DGKG DGKH DGKI DGKK DGKQ DGKZ GAL3ST1 GMIP KSR1 KSR2 LIPC LIPE LIPF LIPG LPL MOGAT1 MOGAT2 MOGAT3 MYO9A
MYO9B PCYT1A PDZD8 PGS1 PITPNM1 PLCB1 PLCB2 PLCB3 PLCB4 PLCD1 PLCD3 PLCD4 PLCE1 PLCG1 PLCG2 PLCH1 PLCH2 PLCZ1 PLEKHM1 PLEKHM1P1 PLEKHM3 PLPP1 PLPP2 PLPP3 PNLIP
PNLIPRP1 PNLIPRP2 PNLIPRP3 PNPLA2 PNPLA3 PNPLA4 PRKCA PRKCB PRKCD PRKCE PRKCG PRKCH PRKCI PRKCQ PRKCZ PRKD1 PRKD2 PRKD3 RACGAP1 RAF1 RAPGEF2 RASGRP1 RASGRP2 RASGRP3 RASGRP4
RASSF1 RASSF5 ROCK1 ROCK2 SGMS1 SGMS2 SNTG1 STAC STAC2 STAC3 TNS2 TRPC3 TRPC6 TRPC7 UNC13A UNC13B UNC13C VAV1 VAV2 VAV3

Gene set: DG(24:1(15Z)/20:5(5Z,8Z,11Z,14Z,17Z)/0:0)
Link: http://www.hmdb.ca/metabolites/HMDB07839
